Relations of Homo sapiens GH1 in curated interaction databases, through Pathway Commons

GH1 interacts with ACAT1 (IntAct) [PMID 17353931]; ADRM1 (IntAct) [PMID 17353931]; AK2 (IntAct) [PMID 17353931]; ANXA2 (IntAct) [PMID 17353931]; APRT (IntAct) [PMID 17353931]; BAG3 (BioGRID) [PMID 23824909]; BMP1 (IntAct/DIP) [PMID 17548836]; CACYBP (IntAct) [PMID 17353931]; CALM2 (IntAct) [PMID 17353931]; CAPZB (IntAct) [PMID 17353931]; CISD2 (IntAct) [PMID 17353931]; CLPP (IntAct) [PMID 17353931]; CSDE1 (IntAct) [PMID 17353931]; CSH1 (IntAct/BioGRID) [PMID 28514442, 33961781]; CSH2 (BioGRID) [PMID 28514442, 33961781]; CSNK2B (IntAct) [PMID 17353931]; CUL2 (IntAct) [PMID 17353931]; CYCS (IntAct) [PMID 17353931]; DDX21 (IntAct) [PMID 17353931]; DNAJB6 (IntAct) [PMID 17353931]; DNAJC8 (IntAct) [PMID 17353931]; DSG1 (IntAct) [PMID 17353931]; DSP (IntAct) [PMID 17353931]; DSTN (IntAct) [PMID 17353931]; DUT (IntAct) [PMID 17353931].
GH1 interacts with ECHS1 (IntAct) [PMID 17353931]; EEF1B2 (IntAct) [PMID 17353931]; EEF1D (IntAct) [PMID 17353931]; EIF2S3 (IntAct) [PMID 17353931]; EIF3I (IntAct) [PMID 17353931]; EIF3L (IntAct) [PMID 17353931]; EIF3M (IntAct) [PMID 17353931]; EIF6 (IntAct) [PMID 17353931]; ERLEC1 (IntAct) [PMID 17353931]; FABP5 (IntAct) [PMID 17353931]; FAM161A (BioGRID) [PMID 33961781]; FSCN1 (IntAct) [PMID 17353931]; GDI2 (IntAct) [PMID 17353931]; GHR (BIND/IntAct/DIP/BioGRID) [PMID 1549776, 1948064, 7862673, 8943276, 9353194, 9571026 and 4 more]; GOT2 (IntAct) [PMID 17353931]; GSTM3 (IntAct) [PMID 17353931]; H2BC10 (IntAct) [PMID 17353931]; H2BC4 (IntAct) [PMID 17353931]; H2BC6 (IntAct) [PMID 17353931]; H2BC7 (IntAct) [PMID 17353931]; H2BC8 (IntAct) [PMID 17353931]; HNRNPC (IntAct) [PMID 17353931]; JUP (IntAct) [PMID 17353931]; LTA4H (IntAct/BioGRID) [PMID 17353931]; MAGOH (IntAct) [PMID 17353931].
GH1 interacts with MAPK3 (IntAct) [PMID 17353931]; MAPRE1 (IntAct) [PMID 17353931]; MTHFD1 (IntAct) [PMID 17353931]; NPEPPS (IntAct) [PMID 17353931]; NPM1 (IntAct) [PMID 17353931]; NUDT5 (IntAct) [PMID 17353931]; OTUB1 (IntAct) [PMID 17353931]; PAM16 (IntAct) [PMID 17353931]; PCBP1 (IntAct) [PMID 17353931]; PDHB (IntAct) [PMID 17353931]; PFDN5 (IntAct) [PMID 17353931]; PPP2CB (IntAct) [PMID 17353931]; PRLR (BIND/IntAct/HPRD) [PMID 7984244, 9556914]; PSMA3 (IntAct) [PMID 17353931]; PSMB3 (IntAct) [PMID 17353931]; PSMC2 (IntAct) [PMID 17353931]; PSMC3 (IntAct) [PMID 17353931]; PSMD12 (IntAct) [PMID 17353931]; PSMD13 (IntAct) [PMID 17353931]; PSMD3 (IntAct) [PMID 17353931]; PSMD9 (BioGRID) [PMID 31287951]; PSME3 (IntAct) [PMID 17353931]; PTGES3 (IntAct) [PMID 17353931]; RANBP1 (IntAct) [PMID 17353931]; RHOC (IntAct) [PMID 17353931].
GH1 interacts with RPS11 (IntAct) [PMID 17353931]; RPS19 (IntAct) [PMID 17353931]; RPS3A (IntAct) [PMID 17353931]; S100P (BioGRID) [PMID 36233301]; SARS1 (IntAct) [PMID 17353931]; SEPTIN2 (IntAct) [PMID 17353931]; SET (IntAct) [PMID 17353931]; SHC1 (BioGRID) [PMID 7535773]; SORD (IntAct) [PMID 17353931]; STRAP (IntAct/BioGRID) [PMID 17353931]; TKT (IntAct) [PMID 17353931]; TMCO1 (IntAct) [PMID 17353931]; TMEM263 (IntAct) [PMID 17353931]; TREM2 (BioGRID) [PMID 27477018]; U2AF2 (IntAct) [PMID 17353931]; UBE2D3 (IntAct) [PMID 17353931]; ZUP1 (BioGRID) [PMID 29563501].